Relations of Homo sapiens ANKRD45 in MSigDB transcription factor motif sets, through Pathway Commons

ANKRD45 has its expression controlled by RFX1.